microRNA set: biotin transport (GO:0015878)
Species: Homo sapiens
Database: miEAA, GO Annotations indirect mature

microRNAs (168):
hsa-miR-377-5p, hsa-miR-6127, hsa-miR-4635, hsa-let-7b-5p, hsa-miR-6883-5p, hsa-miR-4768-3p, hsa-miR-5787, hsa-miR-876-5p, hsa-miR-6134, hsa-miR-5692c, hsa-miR-4802-5p, hsa-miR-4739, hsa-miR-3184-5p, hsa-miR-3664-3p, hsa-miR-4524a-3p, hsa-miR-3138, hsa-miR-30d-5p, hsa-miR-3662, hsa-miR-6783-5p, hsa-miR-4711-5p, hsa-miR-30b-3p, hsa-miR-424-3p, hsa-miR-6894-5p, hsa-miR-6797-5p, hsa-miR-5690,
hsa-miR-4478, hsa-miR-455-3p, hsa-miR-519c-3p, hsa-miR-3529-5p, hsa-miR-1910-3p, hsa-miR-6516-5p, hsa-miR-889-3p, hsa-miR-5004-5p, hsa-miR-181a-2-3p, hsa-miR-92a-2-5p, hsa-miR-1249-5p, hsa-miR-4712-3p, hsa-miR-4747-5p, hsa-miR-26b-5p, hsa-miR-6499-3p, hsa-miR-6851-5p, hsa-miR-3689b-3p, hsa-miR-877-3p, hsa-miR-7160-5p, hsa-miR-7977, hsa-miR-6085, hsa-miR-7162-3p, hsa-miR-520h, hsa-miR-19a-3p, hsa-miR-4257,
hsa-miR-6133, hsa-miR-7154-3p, hsa-miR-1234-3p, hsa-miR-3148, hsa-miR-4433a-3p, hsa-miR-5001-5p, hsa-let-7e-5p, hsa-miR-3689a-3p, hsa-miR-149-3p, hsa-miR-185-3p, hsa-miR-2467-3p, hsa-miR-4724-5p, hsa-miR-3614-5p, hsa-miR-139-3p, hsa-miR-4725-3p, hsa-miR-1273h-5p, hsa-miR-423-5p, hsa-miR-6124, hsa-miR-142-3p, hsa-let-7c-5p, hsa-miR-6779-5p, hsa-miR-4510, hsa-miR-6799-5p, hsa-miR-3167, hsa-miR-487a-3p,
hsa-miR-222-3p, hsa-miR-328-3p, hsa-miR-1224-3p, hsa-miR-4327, hsa-miR-340-5p, hsa-miR-3927-3p, hsa-miR-7158-3p, hsa-let-7f-5p, hsa-miR-4498, hsa-miR-6086, hsa-miR-4271, hsa-miR-192-5p, hsa-miR-6884-5p, hsa-miR-6780b-5p, hsa-miR-1260b, hsa-miR-379-5p, hsa-miR-16-2-3p, hsa-miR-4537, hsa-miR-3689d, hsa-miR-4492, hsa-miR-335-5p, hsa-miR-199a-5p, hsa-miR-6515-3p, hsa-let-7d-5p, hsa-miR-374b-5p,
hsa-miR-3689c, hsa-miR-1827, hsa-miR-369-3p, hsa-miR-195-3p, hsa-miR-650, hsa-miR-4539, hsa-miR-510-5p, hsa-miR-577, hsa-miR-4496, hsa-miR-24-3p, hsa-miR-1252-3p, hsa-miR-374a-5p, hsa-miR-4524b-3p, hsa-miR-1321, hsa-miR-27b-3p, hsa-miR-665, hsa-miR-6778-5p, hsa-let-7i-5p, hsa-miR-98-5p, hsa-miR-636, hsa-let-7g-5p, hsa-miR-6840-3p, hsa-miR-6500-3p, hsa-miR-4756-5p, hsa-miR-6771-3p,
hsa-miR-6130, hsa-miR-6780a-5p, hsa-miR-6831-5p, hsa-miR-4283, hsa-miR-7107-5p, hsa-miR-3937, hsa-miR-4505, hsa-miR-4500, hsa-miR-3612, hsa-miR-6515-5p, hsa-miR-485-5p, hsa-miR-1233-5p, hsa-miR-340-3p, hsa-miR-4695-5p, hsa-miR-5692b, hsa-miR-7854-3p, hsa-miR-548c-3p, hsa-miR-181a-5p, hsa-miR-6785-5p, hsa-miR-6511a-5p, hsa-miR-3929, hsa-miR-6827-3p, hsa-miR-3151-5p, hsa-miR-6129, hsa-miR-10a-5p,
hsa-let-7a-5p, hsa-miR-19b-3p, hsa-miR-320a-3p, hsa-miR-212-3p, hsa-miR-1260a, hsa-miR-497-3p, hsa-miR-5196-5p, hsa-miR-4728-5p, hsa-miR-7106-5p, hsa-miR-6872-5p, hsa-miR-6813-5p, hsa-miR-4684-5p, hsa-miR-512-5p, hsa-miR-4779, hsa-miR-4458, hsa-miR-4489, hsa-miR-1294, hsa-miR-762
